COPII-coated vesicle cargo loading
Danio rerio, Gene Ontology annotations

The formation of a macromolecular complex between the COPII coat proteins and proteins and/or lipoproteins that are going to be transported by the COPII vesicle to the Golgi.

Identifier: GO:0090110
Synonyms: cargo loading into COPII vesicle; cargo loading into COPII-coated vesicle; cargo selection into COPII-coated vesicle
Parent terms: is a vesicle cargo loading; is a intracellular transport; part of COPII-coated vesicle budding
Aspect: biological process
Evidence codes: IBA biological aspect of ancestor; ISS sequence or structural similarity

Genes annotated directly (1):
- sec23a (Sec23 homolog A, coat complex II component): involved in, ISS; IBA

Genes annotated directly: involved in, IBA (5):
sec24d sec24a sec23b sec31a si:dkey-9k7.3
